# maturation of 5S rRNA

Organism: Canis lupus familiaris
Source: Gene Ontology annotations
Aspect: biological process
Evidence codes: IBA biological aspect of ancestor; IEA electronic annotation

Any process involved in the maturation of a precursor 5S ribosomal RNA (rRNA) molecule into a mature 5S rRNA molecule.

Genes annotated directly (1):
- SART1 (spliceosome associated factor 1, recruiter of U4/U6.U5 tri-snRNP): involved in, IBA; IEA

Identifier: GO:0000481
Parent terms: is a rRNA processing
